# ML043

Organism: Homo sapiens
Source: Probes & Drugs

Targets (9):
- AMPC: biochemical pActivity 4.55
- APAF1 (apoptotic peptidase activating factor 1): biochemical pActivity 4.88
- BLM (BLM RecQ like helicase): biochemical pActivity 4.5
- CASP3 (caspase 3): biochemical pActivity 4.56
- RAB9A (RAB9A, member RAS oncogene family): biochemical pActivity 5.35
- RORC (RAR related orphan receptor C): biochemical pActivity 4.92
- SENP6 (SUMO specific peptidase 6): biochemical pActivity 5.37
- SENP7 (SUMO specific peptidase 7): biochemical pActivity 5.17
- SENP8 (SUMO peptidase family member, NEDD8 specific): biochemical pActivity 5.27
